Organism: Xenopus tropicalis
Source: Alliance of Genome Resources disease annotations
Evidence codes: IEA electronic annotation

Associated genes (1):
- smarca4 (SWI/SNF related BAF chromatin remodeling complex subunit ATPase 4): implicated via orthology, IEA based on SMARCA4 (Hsa)

Disease: rhabdoid tumor predisposition syndrome 2
A rhabdoid tumor predisposition syndrome that has material basis in heterozygous germline mutation in the SMARCA4 gene on chromosome 19p13.
Identifier: DOID:0060997
Synonyms: RTPS2
Parent terms: is a rhabdoid tumor predisposition syndrome
